rRNA methylation (GO:0031167)
Caenorhabditis elegans, WormEnrichr library Coexpression Predicted GO Biological Process 2018

Set type: genes predicted for the term from their co-expression with genes already linked to it

Genes (83):
thoc-2, nst-1, scc-1, dkc-1, ife-2, nol-10, prdx-6, mtcu-2, shq-1, JC8.4, pro-1, chk-1, ekl-4, exos-7, C18A3.3, fcd-2, garr-1, mtr-4, snu-13, brc-1, acin-1, crn-1, K12H4.3, pola-1, Y54E10A.10,
riok-2, teg-4, smg-9, dis-3, rrp-1, ubh-4, knl-3, Y53C12B.1, Y41C4A.9, lpd-6, C43E11.9, snr-3, mrpl-58, ZK1127.5, dog-1, F52C12.6, xnp-1, F52C12.2, emg-1, Y48A6B.3, csn-5, F53E10.6, bop-1, mog-2, ZK1127.4,
T22H9.1, nath-10, toe-1, Y17G7B.18, rrsr-1, rad-50, dao-5, csc-1, nrde-1, tipn-1, gtf-2H4, wdr-46, gldi-1, F56B3.11, jmjd-1.2, Y48B6A.13, B0024.11, nsun-5, prp-3, top-1, pig-1, rha-2, nol-14, aatf-1, cir-1,
rbd-1, K05C4.5, Y45F10D.7, Y61A9LA.10, dscc-1, pro-2, puf-12, Y52B11A.10
